Tcf12 (transcription factor 12)
Mus musculus, TFLink, small-scale evidence

Targets (7):
- Id2 (inhibitor of DNA binding 2): chromatin immunoprecipitation assay, inferred by curator [GTRD, TRRUST]; PMID 29087512, 27924024, 7589553
- Myog (myogenin): chromatin immunoprecipitation assay, inferred by curator [GTRD, TRRUST]; PMID 29087512, 16847330, 27924024
- Acta2 (actin alpha 2, smooth muscle, aorta): chromatin immunoprecipitation assay, inferred by curator [GTRD, TRRUST]; PMID 29087512, 27924024, 12663487
- Tcra (T cell receptor alpha chain): inferred by curator [TRRUST]; PMID 12566462, 29087512
- Smarcc1 (SWI/SNF related BAF chromatin remodeling complex subunit C1): chromatin immunoprecipitation assay, inferred by curator [GTRD, TRRUST]; PMID 15016815, 29087512, 27924024
- Cldn4 (claudin 4): chromatin immunoprecipitation assay, inferred by curator [GTRD, TRRUST]; PMID 29087512, 21325057, 27924024
- Ptcra (pre T cell antigen receptor alpha): inferred by curator [TRRUST]; PMID 29087512, 11490000, 11581319
